Organism: Homo sapiens
Source: Enrichr library Rummagene signatures
Set type: gene sets mined from supplementary tables of open-access papers
Resource: https://rummagene.com/

Labelled down (414):
ABCB8, ABT1, ACAD11, ACOT12, ACOT4, ACOX3, ACSF3, ACSL5, ACY1, ADAMTS14, ADPRM, AGO4, AKTIP, ALG10, ALG10B, ALG3, ALOXE3, ANKDD1A, ANXA13, AP4B1, APEX2, ARF5, ARHGAP30, ARHGAP4, ARHGAP42,
ARL6, ARMC3, ARPC1A, ARSJ, ASB3, ASB5, ASF1B, ASGR2, ATP1B3, ATP5F1B, ATP6V1A, AURKB, BCKDHA, BMP15, BMP6, BPHL, BSPRY, C1S, CARD19, CASTOR1, CCDC157, CCDC177, CCR3, CD63, CDC20B,
CDC45, CDH20, CDH26, CDK10, CDK9, CDKN1A, CDKN2D, CENPV, CERS3, CERS5, CFAP20, CFAP300, CFAP61, CFAP73, CHODL, CLDN6, CLN3, COA7, COG7, COL22A1, CPA2, CPNE9, CREB3L1, CRHR2, CRLF1,
CRYBG2, CTSF, CYC1, DAND5, DCTD, DDOST, DDX49, DEF8, DEGS2, DERL3, DGAT2, DHRS1, DHRS11, DHRS7B, DHX35, DUS2, DUSP12, DUSP6, DYNC2I2, EGFL7, EHHADH, EIF3I, EIF4A3, EMP2, ENPP4,
EPHB2, EPM2A, ERAL1, ERI3, ESD, FAM114A1, FANCL, FARS2, FASTK, FASTKD2, FGD5, FGFR2, FHIP1B, FLYWCH2, FRRS1L, FSCN3, GALT, GCNT2, GFI1, GFRA2, GLB1L2, GLIS2, GLS2, GPNMB, GPR108,
GPR75-ASB3, GPRC5A, GPS1, GSTP1, GUK1, HACD3, HACE1, HCRTR1, HEG1, HERPUD1, HLA-DOA, HMOX1, HPCA, HSD17B7, HSPB9, HYAL2, ID1, ID3, IDH3G, IFNGR1, IL15RA, IL17RB, INTS4, ISYNA1, JOSD2,
JSRP1, KBTBD4, KCNB1, KCND2, KCNG2, KCNH1, KCNH5, KCNJ4, KCNK10, KCNK12, KCNK13, KCNN3, KIRREL3, KLHDC3, KLHDC9, KLRD1, KREMEN1, KRTAP10-1, KRTAP10-10, KRTAP10-11, KRTAP10-12, KRTAP10-2, KRTAP10-3, KRTAP10-4, KRTAP10-5,
KRTAP10-6, KRTAP10-8, KRTAP10-9, LANCL1, LINGO1, LIPM, LONP2, LPAR1, LPCAT4, LRAT, LRRC19, LRRC4C, LRRC69, LY6E, LYSMD4, LYZ, MARCKSL1, MARVELD1, MAST2, MATR3, MCM6, MCOLN1, MELK, METTL17, METTL22,
MFAP2, MFSD8, MLF2, MLST8, MOS, MOSPD3, MPI, MPPED1, MRAP2, MRPL4, MRTFA, MSTO1, MTERF1, MTHFS, MTX2, MUC17, MYG1, MYH4, MYLK2, MYLK4, NAGK, NAPEPLD, NAXE, NCS1, NENF,
NEU1, NOL11, NPAS1, NPHP3, NPRL2, NRN1, NT5C1B, NT5C1B-RDH14, NUDT4, NUP210L, NUP35, NUP54, OCLN, OPA3, OR14C36, OR1N1, OR3A1, OR52E6, OR52E8, OR8G1, OR8G5, OSTF1, OVCH2, P2RX1, P4HA2,
PAPSS1, PARD6A, PARP14, PCSK7, PDCD2L, PDE5A, PDIK1L, PDXP, PEF1, PIAS1, PIGH, PIGT, PIGU, PJVK, PKHD1, PLB1, PLD3, PLEKHH1, PLPP2, PMF1, PMF1-BGLAP, PNKP, POLD2, POLR1C, POLR2B,
POSTN, PPP4C, PRDX4, PRELID1, PREX2, PRMT1, PRRT1, PRSS27, PTBP3, PTF1A, RAB36, RABGGTA, RARA, RBM14, RBM14-RBM4, RBM4, RBM4B, RECQL5, REEP1, RGCC, RNF126, RNF31, RPP25L, RPUSD3, RSPH14,
RTN1, SAC3D1, SAXO1, SBF1, SBK3, SCAMP3, SCFD2, SCRN2, SDHD, SELENOT, SERINC2, SERTAD3, SETMAR, SF3B4, SGPP2, SH3BP1, SH3TC2, SHISA2, SLC10A3, SLC1A2, SLC25A1, SLC25A15, SLC25A20, SLC25A39, SLC26A4,
SLC26A7, SLC2A5, SLC35F3, SLC38A12, SLC38A8, SLC44A3, SLC46A2, SLC6A17, SLC9A3, SLN, SMPD2, SNF8, SNRNP40, SOHLH1, SPATA1, SPTLC3, SRD5A2, SRM, ST7, STEAP4, STK11IP, SV2C, TARS2, TBC1D24, TEF,
TEFM, TENT5A, TEX264, TG, TIMMDC1, TMCC3, TMEM134, TMEM138, TMEM150A, TMEM171, TMEM38A, TMEM54, TMEM61, TMEM67, TMUB2, TNFRSF12A, TOR3A, TPI1, TRABD, TRAF2, TRPT1, TSEN15, TSPAN3, TTC8, TTLL11,
TUBA1A, TUBA1B, TUBA3C, TUBA3D, TUBA4A, TUBAL3, TUFM, TYRO3, TYRP1, TYW1, TYW1B, UBE2S, UCP2, UEVLD, UGT3A1, UGT3A2, UQCC4, USP18, USP19, USP41P, VEGFC, VPS50, VPS72, VXN, WDR38,
XAB2, YIF1B, YTHDF2, ZDHHC1, ZDHHC12, ZFX, ZNF136, ZNF18, ZNF32, ZNF419, ZNF582, ZNF773, ZP3, ZSWIM5

Gene list: PMC9084694-RMB2-21-e12464-s010.xlsx-MII-dMII Down P-Palue log2FC -2-GeneName
Study: PMC9084694
